PD182940
Homo sapiens, Probes & Drugs

Targets (7):
- CYP1A2 (cytochrome P450 family 1 subfamily A member 2): biochemical pActivity 5.71
- TBXAS1 (thromboxane A synthase 1): biochemical pActivity 6.27
- PDE3B (phosphodiesterase 3B): biochemical pActivity 5.36
- PDE3A (phosphodiesterase 3A): biochemical pActivity 5.36
- CYP11B2 (cytochrome P450 family 11 subfamily B member 2): cellular pActivity 7.55
- CYP2C9 (cytochrome P450 family 2 subfamily C member 9): biochemical pActivity 4.23
- CYP11B1 (cytochrome P450 family 11 subfamily B member 1): cellular pActivity 5.17
